# ABprapaaaaa

Organism: Caenorhabditis elegans
Source: WormBase anatomy annotations

embryonic cell

Genes expressed here (4):
- hcp-3 (Histone H3-like centromeric protein hcp-3): uncertain, WBPaper00005281
- ten-1 (EGF-like domain-containing protein;Teneurin-1;Tox-GHH domain-containing protein): WBPaper00025239
- egl-18 (Putative transcription factor egl-18): WBPaper00004833
- elt-6 (Transcription factor elt-6): WBPaper00004833

Identifier: WBbt:0006134
Parent terms: is a apoptotic cell; is a embryonic cell
